Organism: Caenorhabditis elegans
Source: WormBase anatomy annotations

Genes expressed here (15):
- ace-2 (Carboxylic ester hydrolase): WBPaper00049020
- acr-2 (Acetylcholine receptor subunit beta-type acr-2): WBPaper00060815 | enriched, WBPaper00065841
- acr-5 (Acetylcholine receptor subunit alpha-type acr-5): WBPaper00060815
- bnc-1 (Basonuclin zinc finger protein homolog): WBPaper00051453 | enriched, WBPaper00061651; WBPaper00065841; WBPaper00066550
- ceh-12 (Homeobox domain-containing protein;Homeobox protein ceh-12): WBPaper00029115; WBPaper00060123 | enriched, WBPaper00061651; WBPaper00065841
- cho-1 (High-affinity choline transporter 1): WBPaper00049020 | enriched, WBPaper00061651; WBPaper00065841; WBPaper00066550
- dbl-1 (Protein dbl-1): WBPaper00003401 | enriched, WBPaper00065841
- del-1 (Amiloride-sensitive sodium channel subunit alpha;Degenerin del-1): WBPaper00003757; WBPaper00051453 | enriched, WBPaper00065841
- exc-7 (RRM domain-containing protein): WBPaper00058767 | enriched, WBPaper00061651
- flp-3 (TPLGTMRF-amide): WBPaper00060815
- lin-41 (Protein lin-41): WBPaper00061922
- mab-5 (Homeobox protein mab-5): WBPaper00060123 | enriched, WBPaper00065841
- pag-3 (Zinc finger protein GFI1 homolog pag-3): WBPaper00002800
- unc-17 (Vesicular acetylcholine transporter unc-17): WBPaper00049020 | enriched, WBPaper00061651; WBPaper00065841
- unc-62 (Homeobox protein unc-62): WBPaper00060123 | enriched, WBPaper00065841

Genes expressed here: WBPaper00060123 (18):
- vab-3 (Paired box protein 6 homolog)
- ceh-21 (Homeobox protein ceh-21)
- ceh-100 (Homeobox domain-containing protein)
- ceh-48 (One cut domain family member)
- ceh-44 (Homeobox protein cut-like ceh-44)
- ceh-38 (Homeobox protein ceh-38;One cut domain family member)
- ceh-89 (Homeodomain-only protein)
- ceh-88 (Homeobox domain-containing protein)
- ceh-74 (Homeobox domain-containing protein)
- ceh-18 (Homeobox protein ceh-18;POU domain protein)
- ceh-82 (Homeobox domain-containing protein)
- nsy-7 (Transcription factor nsy-7)
- ceh-30 (Homeobox protein ceh-30)
- ceh-41 (Homeobox domain-containing protein)
- ceh-39 (Homeobox protein ceh-39)
- zfh-2 (Zinc Finger and Homeobox;Zinc finger homeobox protein 4;Zinc finger protein)
- ceh-20 (Homeobox protein ceh-20)
- ceh-58 (Homeobox domain-containing protein)

Genes expressed here: enriched, WBPaper00061651 (139):
- hsp-3 (Heat shock 70 kDa protein C)
- crt-1 (Calreticulin)
- lgg-1 (Protein lgg-1)
- ubq-1 (Ubiquitin-related)
- hsp-110 (Heat shock protein 110)
- mdt-26 (TFIIS N-terminal domain-containing protein)
- K09F6.13 (Nuclear receptor domain-containing protein)
- azin-1 (AntiZyme INhibitor;Antizyme inhibitor 1;BRCA1)
- ran-1 (GTP-binding nuclear protein ran-1)
- C01A2.4 (Charged multivesicular body protein 2b)
- cdka-1 (Cyclin-dependent kinase 5 activator 1)
- hil-3 (Histone H1.3)
- F58B3.6 (Interferon-related developmental regulator N-terminal domain-containing protein)
- scp-1 (Sterol regulatory element-binding protein cleavage-activating protein;WD_REPEATS_REGION domain-containing protein)
- hsp-1 (Heat shock protein hsp-1)
- unc-108 (Ras-related protein Rab-2)
- nfx-1 (Transcriptional repressor NF-X1 homolog)
- fat-1 (Omega-3 fatty acid desaturase fat-1)
- ubql-1 (Ubiquilin)
- unc-116 (Kinesin heavy chain)
- frm-10 (FERM domain-containing protein 8)
- hxk-1 (Phosphotransferase)
- lin-15A (Protein lin-15A)
- mvk-1 (GHMP kinase C-terminal domain-containing protein)
- F53C3.4 (CX domain-containing protein)
- hsp-4 (Endoplasmic reticulum chaperone BiP homolog;Heat shock 70 kDa protein D)
- ric-4 (Synaptosomal-associated protein)
- pfk-1.1 (ATP-dependent 6-phosphofructokinase 1)
- mbf-1 (HTH cro/C1-type domain-containing protein)
- rop-1 (RNA-binding protein RO60)
- F53C3.6 (CX domain-containing protein)
- kpc-1 (Furin-like protease kpc-1)
- unc-13 (Phorbol ester/diacylglycerol-binding protein unc-13;Protein kinase C)
- C49G7.10 (Anoctamin;Glycosyltransferase family 92 protein)
- ZK154.6 (E5b protein;Transmembrane protein 210)
- R107.5 (uncharacterized protein)
- C24A3.2 (Neuropeptide-like peptide 36)
- dap-1 (mammalian cell Death Associated Protein related)
- MTCE.7
- F38B6.17 (ncRNA)
- nra-1 (Nicotinic receptor-associated protein 1)
- F14F9.4 (IBR domain-containing protein)
- ssb-1 (Lupus La protein)
- pab-2 (Polyadenylate-binding protein)
- act-2 (Actin-2)
- tppp-1 (Tubulin polymerization-promoting protein homolog)
- nrx-1 (Neurexin-3-beta)
- pdi-3 (Protein disulfide-isomerase)
- K06H7.7 (uncharacterized protein)
- enpl-1 (Endoplasmin homolog)
- tba-1 (Tubulin alpha chain)
- mfsd-6 (Major facilitator superfamily associated domain-containing protein)
- aip-1 (AN1-type domain-containing protein)
- F17C11.11 (uncharacterized protein)
- ftt-2 (14-3-3 domain-containing protein;14-3-3-like protein 2)
- F43C1.7 (Coiled-coil domain-containing protein 25)
- spc-1 (Spectrin alpha chain)
- rab-3 (Ras-related protein Rab-3)
- cgp-1 (GTP-binding protein cgp-1;GTP_EFTU_D3 domain-containing protein)
- tbb-2 (Tubulin beta-2 chain)
- dnj-13 (DnaJ homolog subfamily B member 13)
- C30E1.9 (ncRNA)
- lin-15B (Protein lin-15B)
- hmg-1.1 (HMG box domain-containing protein)
- lep-5 (ncRNA)
- hsp-16.41 (Heat shock protein Hsp-16.41)
- ccb-1 (Guanylate kinase/L-type calcium channel beta subunit domain-containing protein)
- par-5 (14-3-3 domain-containing protein;14-3-3-like protein 1)
- unc-1 (Band 7 domain-containing protein;Protein unc-1)
- sars-1 (putative serine--tRNA ligase, cytoplasmic)
- DH11.5 (C2 domain-containing protein)
- C05C12.6 (uncharacterized protein)
- cebp-1 (CCAAT/enhancer-binding protein homolog 1)
- spg-20 (Inheritance of peroxisomes protein 1)
- M04F3.4 (EF-hand domain-containing protein)
- snb-1 (Synaptobrevin-1)
- sqst-1 (ZZ-type domain-containing protein)
- lron-9 (eLRR (extracellular Leucine-Rich Repeat) ONly)
- pdi-6 (Protein disulfide-isomerase A6 homolog)
- pan-1 (P-granule-associated novel protein 1)
- hsp-16.11 (Heat shock protein Hsp-16.1/Hsp-16.11)
- ilys-4 (lysozyme)
- hil-2 (Histone H1.2)
- vps-60 (Charged multivesicular body protein 5)
- sti-1 (Stress-induced-phosphoprotein 1)
- unc-69 (Short coiled-coil protein;Short coiled-coil protein homolog)
- W05H12.1 (Activin_recp domain-containing protein)
- dars-1 (Aspartate--tRNA ligase, cytoplasmic)
- hsp-90 (Heat shock protein 90)
- cka-2 (Choline kinase A2)
- F45E1.1 (KfrA_N domain-containing protein)
- F55C12.4 (uncharacterized protein)
- let-70 (Ubiquitin-conjugating enzyme E2 2)
- unc-80 (Protein unc-80)
- tpi-1 (Triosephosphate isomerase)
- aldo-1 (Fructose-bisphosphate aldolase 1)
- ttll-12 (Tubulin--tyrosine ligase-like protein 12)
- snt-1 (C2 domain-containing protein;Synaptotagmin-1)
- rplp-0 (Large ribosomal subunit protein uL10)
- eat-6 (Sodium/potassium-transporting ATPase subunit alpha)
- W02C12.2 (CX3C2 protein;Proteolipid protein 2)
- ND6 (NADH dehydrogenase subunit 6)
- vms-1 (tRNA endonuclease vms-1)
- oaz-1 (Ornithine decarboxylase antizyme)
- cpx-1 (Putative complexin-1)
- gpd-2 (Glyceraldehyde-3-phosphate dehydrogenase 2)
- chdp-1 (Calponin homology domain-containing protein)
- C37C3.2 (Eukaryotic translation initiation factor 5)
- unc-76 (MitMem_reg domain-containing protein;UNC-76)
- ZK287.1 (CRC domain-containing protein)
- Y53F4B.14 (Protein PET100 homolog, mitochondrial;TPX2 domain-containing protein)
- ida-1 (Receptor-type tyrosine-protein phosphatase-like ida-1)
- drap-1 (Transcription factor CBF/NF-Y/archaeal histone domain-containing protein)
- C53C7.5 (pseudo)
- snap-1 (Alpha-soluble NSF attachment protein;C2H2-type domain-containing protein)
- rpl-19 (Large ribosomal subunit protein eL19)
- hsp-16.2 (Heat shock protein hsp-16.2;SHSP domain-containing protein)
- F43C9.2 (Calmodulin;EF-hand domain-containing protein)
- xbp-1 (X-box-binding protein 1)
- Y43F8B.2 (GSKIP domain-containing protein)
- gpc-2 (G protein gamma domain-containing protein)
- pck-1 (Phosphoenolpyruvate carboxykinase)
- pde-12 (Endonuclease/exonuclease/phosphatase domain-containing protein)
- F38B6.2 (uncharacterized protein)
- eef-1A.2 (Elongation factor 1-alpha)
- tif-1A (RNA polymerase I-specific transcription initiation factor tif-1A)
- his-24 (Histone 24)
- C35B1.2 (Mediator complex subunit 15;SWIM-type domain-containing protein;UBX domain-containing protein)
- tba-2 (Tubulin alpha-2 chain)
- his-72 (Histone H3.3 type 2)
- gpr-158 (G-protein coupled receptors family 3 profile domain-containing protein)
- grp-1 (GTP exchange factor for ARFs 1)
- linc-7 (ncRNA)
- C49G7.12 (Glycosyltransferase family 17 protein)
- F35A5.8 (BAR domain-containing protein;SH3 domain-containing GRB2-like protein B1)
- zip-2 (Transcription factor zip-2)
- F41B4.3 (Proteobacterial sortase system OmpA family protein)
- pygl-1 (Alpha-1,4 glucan phosphorylase)
- slfl-5 (Tr-type G domain-containing protein)

Genes expressed here: enriched, WBPaper00061651; WBPaper00066550 (37):
- aqp-7 (Aquaporin-9)
- C29H12.6 (uncharacterized protein)
- clip-1 (CAP-Gly domain-containing linker protein 1 homolog)
- cutl-15 (ZP domain-containing protein)
- dhs-17 (Retinol dehydrogenase 14)
- enol-1 (Enolase)
- F13E6.1 (D52 family tumor protein)
- F26H9.5 (putative phosphoserine aminotransferase)
- F40A3.4 (Envelope glycoprotein N)
- F44E5.5 (Heat shock protein 70)
- F46A8.13 (ncRNA)
- frm-1 (Moesin/ezrin/radixin homolog 1)
- hlh-17 (Helix-loop-helix protein 17)
- ipgm-1 (2,3-bisphosphoglycerate-independent phosphoglycerate mutase)
- jip-1 (JNK-interacting protein 1;PID domain-containing protein)
- ldh-1 (L-lactate dehydrogenase)
- lec-3 (32 kDa beta-galactoside-binding lectin lec-3;Galectin;gaLECtin)
- mdh-1 (Malate dehydrogenase, cytoplasmic)
- mec-12 (Detyrosinated tubulin alpha-3 chain)
- nssp-15 (uncharacterized protein)
- nurf-1 (Bromo domain-containing protein;Bromodomain-containing protein;DDT domain-containing protein;Nucleosome-remodeling factor subunit NURF301;Nucleosome-remodeling factor subunit NURF301-like)
- pcca-1 (Propionyl-CoA carboxylase alpha chain, mitochondrial)
- pccb-1 (Propionyl-CoA carboxylase beta chain, mitochondrial)
- pgk-1 (putative phosphoglycerate kinase)
- rgef-1 (Ras guanyl-releasing protein 3)
- rilp-1 (RILP-like protein 1)
- rskn-1 (Putative ribosomal protein S6 kinase alpha-1;Ribosomal protein S6 kinase)
- soem-1 (Protein soem-1)
- sphr-1 (G-protein coupled receptors family 1 profile domain-containing protein)
- T01C1.4 (Ovule protein)
- tent-5 (polynucleotide adenylyltransferase)
- tos-1 (Target Of Splicing)
- txt-13 (transcellular chaperone signaling (x)cross tissue)
- unc-44 (AO66 ankyrin;Ankyrin-2;Trans-sialidase;UNC-44;ZU5 domain-containing protein)
- Y55B1BR.6 (Ovule protein)
- Y61A9LA.1 (Major facilitator superfamily (MFS) profile domain-containing protein)
- ZK380.6 (uncharacterized protein)

Genes expressed here: enriched, WBPaper00061651; WBPaper00065841 (39):
- cle-1 (Collagen alpha-1(XVIII) chain;Endostatin domain-containing protein;Fibronectin type-III domain-containing protein)
- K09F6.10 (DNA-directed DNA polymerase)
- vnut-1 (Major facilitator superfamily (MFS) profile domain-containing protein)
- zyx-1 (Zyxin)
- hex-1 (Beta-hexosaminidase A)
- hsp-70 (Heat shock protein 70)
- F08G5.3 (BMERB domain-containing protein;Mnd1 domain-containing protein)
- gem-4 (Nicotinic receptor-associated protein 1)
- F14B4.1 (EGF-like domain-containing protein)
- F52A8.3 (uncharacterized protein)
- twk-43 (Potassium channel domain-containing protein)
- nlp-9 (Neuropeptide-Like Protein)
- nlp-21 (Neuropeptide-Like Protein)
- twk-30 (Fibronectin type-III domain-containing protein)
- twk-46 (Two pore potassium channel protein sup-9)
- F22B5.4 (Mitochondrial cytochrome c oxidase subunit VIa)
- glb-22 (GLOBIN domain-containing protein;Globin domain-containing protein)
- tsp-7 (Tetraspanin)
- sod-4 (Extracellular superoxide dismutase;Superoxide dismutase)
- nlp-71 (Neuropeptide-Like Protein)
- Y119C1B.3 (Transmembrane protein 26)
- VM106R.1 (BTB domain-containing protein)
- dmsr-2 (G-protein coupled receptors family 1 profile domain-containing protein)
- K09F6.9 (Major sperm protein)
- twk-49 (Potassium channel domain-containing protein)
- ZK622.5 (Cadherin domain-containing protein)
- flp-9 (KPSFVRF-amide 2)
- unc-41 (Putative stoned B-like protein)
- gar-2 (G-protein coupled receptors family 1 profile domain-containing protein;Muscarinic acetylcholine receptor gar-2)
- twk-48 (Potassium channel domain-containing protein)
- ZC155.2 (Histone H2A/H2B/H3 domain-containing protein)
- F08D12.12 (RING-type domain-containing protein)
- C13A2.12 (Trichohyalin)
- C01C4.3 (Protein kinase domain-containing protein;Putative serine/threonine-protein kinase C01C4.3)
- nep-21 (Neprilysin-2;Neprilysin-21)
- F47D12.3 (BTB/POZ domain-containing protein)
- madd-4 (Protein madd-4)
- jnk-1 (Stress-activated protein kinase jnk-1)
- nlp-15 (Neuropeptide-Like Protein)

Genes expressed here: enriched, WBPaper00061651; WBPaper00065841; WBPaper00066550 (27):
acly-1, asic-1, blos-2, C24H12.2, F54E4.4, flp-11, flp-18, flp-32, hlh-32, K07C11.7, lgc-31, lgc-38, lin-2, mec-1, mihp-1, nanp-1, nlp-58, nssp-12, nssp-21, nssp-78, oig-5, rfl-1, T19C3.3, T28D6.5, twk-29,
Y53F4B.51, zig-8

Genes expressed here: enriched, WBPaper00065841 (143):
acc-4 acox-1.5 acr-14 acr-19 acs-2 acs-20 acs-24 agr-1 asp-9 B0563.18 bar-1 C15F1.2 C18B2.2 C26D10.6 C26G2.2 C44H4.6 C45G9.15 C47E8.3 C54G7.1 ccb-2 cdh-1 ceh-13 cest-19 cha-1 col-130
cpg-7 cut-3 cutl-19 cutl-23 cyts-1 dop-3 F02A9.1 F08F3.1 F08G5.19 F21D5.9 F22F1.2 F23C8.13 F29B9.12 F33D11.16 F43G6.4 F46A8.11 F53F8.6 F55C5.6 F59A6.2 F59A7.14 fbxb-67 fbxb-69 flp-16 frpr-19 frpr-5
glb-18 glb-30 glb-7 gnrr-1 gnrr-4 gopc-1 gpdh-1 gtnt-3 H14E04.2 H43I07.4 hecw-1 hhat-1 hot-2 hot-6 hot-8 iglr-1 K01A11.8 K03H6.5 K09E4.4 K09F6.15 K09F6.6 kvs-1 lact-5 lgc-35 lgc-37
lin-39 linc-136 linc-35 mctp-1 mgl-3 mom-5 ncam-1 ndnf-1 nlp-13 nlp-14 nlp-59 npr-37 npr-43 npr-5 nssp-11 nssp-20 pkg-2 pqn-52 pry-1 R07D5.2 rabr-4 rgs-4 rrc-1 rsa-2 selt-1.2
sfrp-1 smd-1 sto-6 syg-2 T08G5.13 T10C6.16 T10C6.7 T13H5.1 T23G4.2 tag-180 talp-3 tlp-1 tmc-1 trhr-1 trp-1 ttr-52 twk-13 twk-35 twk-39 twk-40 twk-7 ugt-65 unc-3 unc-4 unc-49
unc-52 unc-6 unc-75 unc-77 vab-23 vab-7 Y105E8A.1 Y18H1A.18 Y32F6A.4 Y46D2A.1 Y46D2A.6 Y72A10A.1 Y73E7A.3 Y76B12C.9 Y92H12BL.4 ZK54.3 ZK673.11 ztf-26

Genes expressed here: enriched, WBPaper00065841; WBPaper00066550 (33):
cpd-2, lron-5, F11C1.4, F21D12.3, marc-5, mig-1, ckr-1, Y37F4.1, lgc-36, rhgf-1, arrd-26, K08D9.4, K01A11.1, mec-9, Y53F4B.12, gab-1, tag-89, arrd-6, F16C3.1, R10E11.5, T05C1.2, C45G9.8, T25B9.3, ckr-2, F10C2.3,
ZK1067.4, acr-24, M03E7.1, zag-1, hpo-30, dop-5, lgc-4, twk-2

Genes expressed here: enriched, WBPaper00066550 (149):
aat-5, aco-1, acr-21, acy-2, ags-3, akap-1, akt-1, anat-1, anc-1, btbd-10, C05D12.7, C13F10.5, C24H12.1, C25A1.16, C44C1.1, C46C2.2, C50E3.6, cblc-1, cex-2, cgef-1, ckk-1, clik-3, cpin-1, crh-1, crh-2,
D2007.2, ddo-2, dep-1, dhhc-3, dhrr-1, dlc-2, dma-1, dmsr-1, dmsr-8, dop-1, eat-16, egl-21, egl-3, exp-2, F02E11.7, F10G8.8, F26E4.3, F32B5.7, F33G12.6, F46C5.4, F49F1.14, F49H12.3, F53B1.3, F56H9.2, fbp-1,
fdgt-1, fln-2, flp-7, fmi-1, fnci-1, frpr-16, gar-1, gas-1, glb-19, glr-4, gpa-7, H06I04.6, H18N23.2, hlh-31, ipla-6, K03A1.10, K04C2.3, K11G12.6, kcnl-1, knl-1, lact-1, lagr-1, larp-5, ldb-1, lgc-30,
linc-5, lmd-3, lron-11, lrp-2, M02B1.3, maph-1.1, mbr-1, memb-2, mig-10, miz-1, mmad-1, mmcm-1, mml-1, mod-1, nex-1, nhr-1, nhr-14, nhr-40, nhr-97, nlp-1, nlp-57, npr-12, npr-2, nssp-13, nssp-22,
pacs-1, paf-2, pamn-1, par-1, pct-1, pgph-2, ptp-1, R02D5.1, R05C11.4, rin-1, rpl-35, smu-1, snn-1, snt-3, soap-1, srdf-2.2, srsy-2, ssu-2, sue-1, svh-5, T07E3.3, T07F12.4, T10B10.4, T10H10.2, T20B3.14,
T24F1.4, thoc-2, txt-19, ubc-17, ubc-3, unc-40, unc-82, unc-83, vps-13A, W01D2.3, W04C9.8, W05B5.1, W05E10.5, Y39E4B.6, Y44A6C.1, Y57G11C.22, Y62E10A.13, Y66C5A.1, ZC247.1, ZC443.3, ZC487.1, ZK131.11, ZK470.2, ZK813.4

Structure: VB2
Ventral cord motor neuron, innervates ventral body muscles
Identifier: WBbt:0004641
Parent terms: is a VB neuron; is a retrovesicular ganglion neuron
